Organism: Homo sapiens
Source: Harmonizome dataset TargetScan Predicted Conserved microRNA Targets
Set type: microRNA
Association: target gene-microRNA associations predicted using conserved miRNA seed sequences
Measurement: association by computational motif search

Genes (196):
AASS, ATP5MG, QKI, SLC18A2, DPH6, USP4, RAPGEF2, LGI1, PEX5, SLC39A1, ILDR2, BLCAP, COL4A6, HIF1AN, DNM3, MTCL3, BTF3, FGFR3, PSIP1, CXADR, RBM26, SCML4, DMXL2, RRP1B, CAMK4,
KCNC2, TADA3, CD163, DYNC1LI2, ARL5B, TRA2B, PER2, STXBP5L, NUCKS1, AGFG1, CLSPN, KCNIP2, IMPACT, BTRC, NPEPPS, IRF2, FOXG1, UBE2D2, PIK3R3, UBXN4, FAF2, TM9SF3, PACRG, C11orf58, RAN,
NCOA3, DOCK3, GOSR1, FZD3, MECOM, RAB5B, PLPP3, WAC, SEC63, PPP2R5D, BAG4, PRR3, NEO1, TSC1, KCNC1, YWHAH-AS1, QSER1, TSKU, VEGFA, RNF111, ANXA4, ARRDC3, ARID1A, HELZ, PPIG,
NECTIN4, API5, PTCD3, GABRA2, APC, RFC1, MACROD2, SRSF10, GNG12, HMGXB3, KAZN, RAB3GAP2, RAB18, PDIA6, TMEM185B, SEC23IP, NDST1, RAB14, CAB39, NUAK1, CELF1, FBXW11, SLC4A4, ESRRG, JMY,
BLTP3A, HOXB4, SETD7, CDK5R1, ARHGAP17, MTSS2, ACVR2A, DMWD, RCHY1, FAM53C, POLR1C, PCDH9, DCUN1D4, C1GALT1, TENM2, UPF1, PLXNA2, PPARGC1B, DYRK1A, ANKRD40, RAD23B, LIN28A, DLL1, FBN2, E2F7,
ABL2, RBPMS2, NFIB, LUC7L3, EVI5, RTF1, FGF9, NACC2, PPP1R10, GLDN, BTBD3, TNKS, GRSF1, EEIG1, TBL1XR1, HOXA11, PKDCC, SAMD4A, AGAP3, KCNE5, PCDH11Y, EFNB1, SMAD4, GIGYF2, CHD7,
KRAS, ANK3, KCNJ4, CBFA2T3, SRSF1, AGRN, ELL2, ANKRD28, TP53INP1, BCAP29, PLAGL2, BCORL1, NCOA7, SPRY3, MCFD2, TAFA5, TNRC6C, CD47, DCX, OTUD7B, CDON, BTBD7, SYNGAP1, C2orf69, FBXO33,
TACR1, CUX1, MAP3K2, HEYL, ST8SIA2, CPEB2, KMT2D, GATC, POU2F1, SDK1, SYT1, ANTXR1, HNRNPU, PHIP, KSR2, FOXP2, APBB2, XPO4, PRKAB2, NAV1, ANKRD52

Gene list: hsa-miR-4274
Link: http://www.targetscan.org/cgi-bin/targetscan/vert_70/targetscan.cgi?mirg=hsa-miR-4274
